Molluscum contagiosum virus subtype 1 MC056L (gene: MC056L)
Homo sapiens, Enrichr library Virus-Host PPI P-HIPSTer 2020

Set type: human proteins that interact, or are predicted to interact, with a virus or viral protein
Resource: http://phipster.org/

Genes (23):
- APP (amyloid beta precursor protein)
- ARHGEF4 (Rho guanine nucleotide exchange factor 4)
- BRCA1 (BRCA1 DNA repair associated)
- CD8A (CD8 subunit alpha)
- CSNK2A1 (casein kinase 2 alpha 1)
- CTNNB1 (catenin beta 1)
- ELAVL1 (ELAV like RNA binding protein 1)
- EZR (ezrin)
- GRB2 (growth factor receptor bound protein 2)
- MSN (moesin)
- PFAS (phosphoribosylformylglycinamidine synthase)
- SFN (stratifin)
- SQSTM1 (sequestosome 1)
- SRC (SRC proto-oncogene, non-receptor tyrosine kinase)
- STAT1 (signal transducer and activator of transcription 1)
- STAT3 (signal transducer and activator of transcription 3)
- VCAM1 (vascular cell adhesion molecule 1)
- YWHAB (tyrosine 3-monooxygenase/tryptophan 5-monooxygenase activation protein beta)
- YWHAE (tyrosine 3-monooxygenase/tryptophan 5-monooxygenase activation protein epsilon)
- YWHAG (tyrosine 3-monooxygenase/tryptophan 5-monooxygenase activation protein gamma)
- YWHAH (tyrosine 3-monooxygenase/tryptophan 5-monooxygenase activation protein eta)
- YWHAQ (tyrosine 3-monooxygenase/tryptophan 5-monooxygenase activation protein theta)
- YWHAZ (tyrosine 3-monooxygenase/tryptophan 5-monooxygenase activation protein zeta)
